Organism: Schizosaccharomyces pombe
Source: PomBase single-locus phenotype annotations

Genes whose perturbation gives this phenotype (2):
- apm1 (AP-1 complex subunit mu): apm1delta (deletion, microscopy) PMID:39540318
- cfr1 (CHS5-like protein Cfr1): cfr1delta (deletion, microscopy) PMID:39540318

Phenotype: normal phosphatidylinositol-4-phosphate level in the Golgi
A cell phenotype observed in the vegetative growth phase of the life cycle in which the amount of phosphatidylinositol-4-phosphate measured in the Golgi is normal (i.e. indistinguishable from wildtype).
Identifier: FYPO:0008374
Parent terms: is a normal level of substance in cell during vegetative growth
